Organism: Homo sapiens
Source: Alliance of Genome Resources disease annotations
Evidence codes: IAGP association of genotype and phenotype; IEA electronic annotation

Associated genes (3):
- FLNA (filamin A): implicated via orthology, IEA based on cher (Dme)
- FLNB (filamin B): implicated via orthology, IEA based on cher (Dme)
- FLNC (filamin C): implicated via orthology, IEA based on cher (Dme) | implicated, IAGP

Disease: distal myopathy 4
A distal myopathy that has material basis in heterozygous mutation in FLNC on 7q32.
Identifier: DOID:0111190
Synonyms: distal ABD-filaminopathy; distal muscular dystrophy 4; distal myopathy with posterior leg and anterior hand involvement; MPD4; WILLIAMS DISTAL MYOPATHY
Parent terms: is a distal myopathy
